Transcription factor: ZFP64 (ZFP64 zinc finger protein)
Species: Homo sapiens
Database: ChEA3 tissue library, osteoblast
Content: genes co-expressed with the factor in samples of this tissue

Co-expressed genes (300):
YIPF2, PDIA4, CLIP2, YEATS2, HDLBP, LIG3, RCN3, SURF4, P3H4, THRAP3, GCN1, SLC35F6, CTDP1, SH3BP4, ANKRD27, TNC, AP3D1, MID1IP1, RPN1, ZNF526, ZBED1, MAGED4, COPG1, ST3GAL2, SND1,
ZNF746, IRS1, RPTOR, PHRF1, GOLGA3, ZNF609, RBM15B, COPA, FBXW8, BRPF1, CRELD2, MOB3A, RREB1, RP11-449H3.3, B4GALT2, FOXK1, CHD4, TLE3, KPNA6, ZNF281, STT3A, NCS1, BRF1, XYLT2, COL6A1,
CDR2L, APC2, NCK2, TPM3P9, TNPO3, ZNF646, CUL7, PIAS4, LINC02693, KCTD1, FANCF, ZNF324B, ORAI2, CBLB, KDM4A, FAM53B, NRP2, AGPAT3, FAM193A, NACC1, PPARA, COG7, SLC39A14, ZNF777, UBE4B,
TXLNA, MAPK6P3, MAGED4B, DEPDC5, ROBO1, NPTX2, KLF7, TMX2P1, ZNF516, LONP1, TMEM250, KITLG, ZNF407, FBXO46, PPP1R9B, PPFIBP1, PPP2R3A, ASAH2B, LSM12P1, URB1, INSYN2A, ST3GAL1, MEIS3P1, RP11-466H18.1, RNF216P1,
FAAP100, CC2D1B, TRIM11, ALDH18A1, FAM114A1, ALKBH5, HUWE1, TMED2, UGGT1, TRIB1, BANP, RP11-296A18.5, AVL9, PARN, AP2A2, SMO, DNAJC14, ZBTB17, BRPF3, MORN1, TCF20, CBX4, ENPP7P10, LETM1, USP31,
ITGA5, EMILIN1, NBPF25P, EARS2, TIGD2, SEL1L3, MYC, CKAP4, INTS1, TBC1D16, RBBP5, RP11-598P20.3, VPS18, HPS6, CTD-2192J16.20, LRRC37A15P, EHMT1, ZNF710, SATB2, NOL9, LARGE1, CALR, SPDYE3, BRD1, SLC66A2,
CENPBD2P, SLC7A5P1, CDH2, RABEP2, NDUFAF4P4, RBM10, PMS2P10, ZNF486, AC068491.3, HIRA, ZNF785, MFHAS1, PMS2, PCTP, MYO9B, RP11-244H3.4, DNAJC5, XYLB, DUSP10, ZNF215, SMAD1, COLGALT1, ZNF282, SPDYE16, P3H1,
FBH1, SERPINH1, AMPD2, RAP2B, FOXP1, TLK2, GATAD2A, SMCR8, KANSL1, ZNF697, ADCY7, RP11-82O19.2, IL21R, RP11-974F13.5, PRR14L, RNF4, LMTK2, USP51, ARHGEF18, KB-1205A7.1, BFAR, MORF4L1P4, SBF1, ARID1B, ZNF217,
CCDC149, TRIO, FOXO3B, NBEAL1, DNAJC1, CPLANE2, RP11-15B24.5, FURIN, AC090094.1, RPS20P22, SPDYE15, PEDS1, PTPRS, RP11-411G7.2, AP000275.65, ZNF500, SEC16A, ALKBH4, MRC2, PCDHGB9P, PLOD3, C11orf21, ZBTB3, CYFIP1, RPL23AP30,
RP11-1264N5.1, THSD7A, GPT2, AL109923.1, HMGN2P38, RP11-483G21.3, CSMD2, SLC35D4, SMIM9, DIDO1, TBC1D22A, AC127070.1, CARS2, RUSF1, FKBP10, RRBP1, ZBED4, IRF2BP2, PTPN14, RPS26P15, PEX26, NHSL1, HNRNPA1P57, CRCP, MGRN1,
SAMD15, RPL13AP17, ATP13A1, DIAPH2, TNRC6B, AP2A1, ZDHHC7, EIF4G1, SMG6, MGA, RAB8A, AL513523.1, AL513523.2, HAPSTR1, DIRAS3, TRAF3IP2, FEM1A, RXRA, RP1-308E4.1, KIF26B, KCTD21, BCAR1, PDCD11, RELL1, ESPNL,
NRP1, DDIT4, TBC1D9, KLF3P1, SBNO1, NF2, CFAP263, LBH, ZNF236, RNF216, ATXN2, TBC1D14, RP11-177B4.1, RP11-47F1.1, ACLY, CHD8, TCF25, AAK1, PSMD10P1, EMC1, RIMBP3, TRIM16, CRACR2A, COL6A3, COL6A2
